Pathway: homocystinuria pathway
Species: Homo sapiens
Database: Rat Genome Database Pathway Ontology annotations
Description: An autosomal recessive condition downstream of homocysteine and involving alterations in the transsulfuration pathway. Usually, it is due to defects in the first enzyme of the transsulfuration pathway, cystathione beta synthase.
Identifier: PW:0001841
Synonyms: CBS deficiency pathway; cystathionine synthase deficiency pathway; homocystinuria disease pathway
Parent terms: is a hyperhomocysteinemia pathway
Child terms with annotated genes: methylenetetrahydrofolate reductase deficiency pathway (19)
Evidence codes: EXP inferred from experiment

Genes annotated directly: EXP from SMPDB (19):
AHCY, AMD1, BHMT, CBS, CHDH, CTH, DNMT1, IL4I1, MARS1, MAT2A, MAT2B, MSRB2, MSRB3, MTAP, MTFMT, MTHFR, MTR, SHMT1, SRM
